microRNA set: ATP6V1F
Species: Homo sapiens
Database: miEAA, NPInter mature

microRNAs (29):
hsa-miR-1225-3p, hsa-miR-1253, hsa-miR-1270, hsa-miR-135a-5p, hsa-miR-135b-3p, hsa-miR-186-3p, hsa-miR-194-5p, hsa-miR-196a-3p, hsa-miR-196b-3p, hsa-miR-302b-3p, hsa-miR-302c-3p, hsa-miR-302d-3p, hsa-miR-3120-3p, hsa-miR-3143, hsa-miR-3153, hsa-miR-3164, hsa-miR-32-3p, hsa-miR-425-3p, hsa-miR-4323, hsa-miR-489-3p, hsa-miR-499a-3p, hsa-miR-516a-3p, hsa-miR-516b-3p, hsa-miR-532-3p, hsa-miR-634,
hsa-miR-769-3p, hsa-miR-892a, hsa-miR-921, hsa-miR-98-5p
